# hypomyelinating leukodystrophy 19

Organism: Danio rerio
Source: Alliance of Genome Resources disease annotations
Evidence codes: IEA electronic annotation; TAS traceable author statement

A hypomyelinating leukodystrophy characterized by onset of transient neurologic abnormalities in early infancy with resolution within the first or second decades that has material basis in heterozygous mutation in the TMEM63A gene on chromosome 1q42.

Associated genes (1):
- tmem63a (transmembrane protein 63A): implicated via orthology, IEA based on TMEM63A (Hsa) | implicated, TAS PMID:40694323

Identifier: DOID:0070400
Synonyms: HLD19; hypomyelinating leukodystrophy 19, transient infantile; TMEM63A-RELATED CONDITION
Parent terms: is a autosomal dominant disease; is a hypomyelinating leukodystrophy
